Set: WP_BURN_WOUND_HEALING
Species: Homo sapiens
Database: MSigDB 2026.2.Hs, WikiPathways
Description: Burn wound healing
Exact source: WP5055

Members (75):
- MMP28 (matrix metallopeptidase 28)
- TLR4 (toll like receptor 4)
- NOX4 (NADPH oxidase 4)
- MYD88 (MYD88 innate immune signal transduction adaptor)
- IFNA2 (interferon alpha 2)
- ACTA1 (actin alpha 1, skeletal muscle)
- SERPINH1 (serpin family H member 1)
- PECAM1 (platelet and endothelial cell adhesion molecule 1)
- FBN1 (fibrillin 1)
- HGF (hepatocyte growth factor)
- CCL2 (C-C motif chemokine ligand 2)
- IFNB1 (interferon beta 1)
- CXCL12 (C-X-C motif chemokine ligand 12)
- FGFR3 (fibroblast growth factor receptor 3)
- BAX (BCL2 associated X, apoptosis regulator)
- MMP9 (matrix metallopeptidase 9)
- TGFB3 (transforming growth factor beta 3)
- EGF (epidermal growth factor)
- MMP1 (matrix metallopeptidase 1)
- KRT222 (keratin 222)
- MIR29B1 (microRNA 29b-1)
- IL1B (interleukin 1 beta)
- CD3E (CD3 epsilon subunit of T-cell receptor complex)
- DCN (decorin)
- S100A11 (S100 calcium binding protein A11)
- VEGFA (vascular endothelial growth factor A)
- IL6 (interleukin 6)
- SCEL (sciellin)
- TIMP1 (TIMP metallopeptidase inhibitor 1)
- INHBA (inhibin subunit beta A)
- SLURP1 (secreted LY6/PLAUR domain containing 1)
- TPT1 (tumor protein, translationally-controlled 1)
- CXCR2 (C-X-C motif chemokine receptor 2)
- AKT1 (AKT serine/threonine kinase 1)
- FGFR4 (fibroblast growth factor receptor 4)
- IL15 (interleukin 15)
- TGFB2 (transforming growth factor beta 2)
- CDK16 (cyclin dependent kinase 16)
- SFRP2 (secreted frizzled related protein 2)
- TNF (tumor necrosis factor)
- FOXE1 (forkhead box E1)
- LIN28A (lin-28 RNA binding posttranscriptional regulator A)
- NFKB1 (nuclear factor kappa B subunit 1)
- ICAM1 (intercellular adhesion molecule 1)
- FLG (filaggrin)
- BRD4 (bromodomain containing 4)
- KRT6A (keratin 6A)
- HMGB1 (high mobility group box 1)
- BCL2 (BCL2 apoptosis regulator)
- COL1A2 (collagen type I alpha 2 chain)
- FGFR2 (fibroblast growth factor receptor 2)
- F13A1 (coagulation factor XIII A chain)
- S100A9 (S100 calcium binding protein A9)
- TAGLN (transgelin)
- S100A6 (S100 calcium binding protein A6)
- LGALS1 (galectin 1)
- CHRNA7 (cholinergic receptor nicotinic alpha 7 subunit)
- FST (follistatin)
- CXCL1 (C-X-C motif chemokine ligand 1)
- HEXD (hexosaminidase D)
- CXCR4 (C-X-C motif chemokine receptor 4)
- ELN (elastin)
- MMP2 (matrix metallopeptidase 2)
- COL1A1 (collagen type I alpha 1 chain)
- CXCL8 (C-X-C motif chemokine ligand 8)
- KLF4 (KLF transcription factor 4)
- ACHE (acetylcholinesterase (Yt blood group))
- CASP3 (caspase 3)
- TNC (tenascin C)
- AMBP (alpha-1-microglobulin/bikunin precursor)
- PDGFRB (platelet derived growth factor receptor beta)
- TP53 (tumor protein p53)
- SNAI2 (snail family transcriptional repressor 2)
- FGFR1 (fibroblast growth factor receptor 1)
- SMAD3 (SMAD family member 3)
